Organism: Homo sapiens
Source: Enrichr library Rare Diseases GeneRIF Gene Lists
Set type: genes associated with a disease
Resource: https://www.ncbi.nlm.nih.gov/gene/about-generif

Genes (14):
CLN6 CLN3 SMN2 SPG11 CLN5 CPS1 SMN1 TPP1 CLN8 KCTD7 OGG1 POLB MFSD8 DNAJC5

Gene list: Ceroid lipofuscinosis neuronal 8
